Organism: Homo sapiens
Source: Enrichr library BioPlex 2017
Set type: proteins that physically interact with the named protein or belong to its complex
Resource: http://bioplex.hms.harvard.edu/

Genes (13):
FGD4, GCLM, STARD7, CYP2S1, FBXO21, PRKCB, TAS2R7, PRKCH, PRKCG, PIP5K1A, DUSP11, SHCBP1, SLC25A41

Gene set: PRKCA
